TG(20:1(11Z)/20:4(5Z,8Z,11Z,14Z)/24:1(15Z))
Homo sapiens, Harmonizome dataset HMDB Metabolites of Enzymes

Link: http://www.hmdb.ca/metabolites/HMDB50664
Set type: metabolite
Association: protein-metabolite associations by manual literature curation
Measurement: association by literature curation

Genes (34):
APOA1, APOA4, APOA5, APOB, APOC3, APOE, CD36, CEL, CES1, CETP, CPT1A, CPT1B, CPT2, DGAT1, DGAT2, LIPA, LIPC, LIPE, LIPF, LIPG, LPL, MGLL, MOGAT1, MOGAT2, MOGAT3,
MTTP, P4HB, PLB1, PNLIP, PNLIPRP1, PNLIPRP2, PNPLA3, PNPLA4, SLC27A1
